Disease: X-linked mutilating palmoplantar keratoderma with periorificial keratotic plaques
Species: Xenopus laevis
Database: Alliance of Genome Resources disease annotations
Description: A mutilating palmoplantar keratoderma with periorificial keratotic plaques that has material basis in hemizygous mutation in the MBTPS2 gene on chromosome Xp22.12.
Identifier: DOID:0112012
Synonyms: OLMSX; PPKMX; X-linked Olmsted syndrome
Parent terms: is a X-linked recessive disease; is a mutilating palmoplantar keratoderma with periorificial keratotic plaques
Evidence codes: IEA electronic annotation

Associated genes (1):
- mbtps2.L (membrane bound transcription factor peptidase, site 2 L homeolog): implicated via orthology, IEA based on MBTPS2 (Hsa)
